promoter-specific chromatin binding
Macaca mulatta, Gene Ontology annotations

Binding to a section of chromatin that is associated with gene promoter sequences of DNA.

Identifier: GO:1990841
Parent terms: is a chromatin binding
Aspect: molecular function
Evidence codes: IBA biological aspect of ancestor; IEA electronic annotation; ISS sequence or structural similarity

Genes annotated directly (4):
- EED (embryonic ectoderm development): contributes to, IEA
- YY1 (YY1 transcription factor): contributes to, IEA
- EZH2 (enhancer of zeste 2 polycomb repressive complex 2 subunit): contributes to, IEA | enables, IEA
- TP53 (tumor protein p53): enables, IBA; IEA; ISS

Genes annotated directly: enables, IEA (54):
- ATF2 (activating transcription factor 2)
- ATF4 (activating transcription factor 4)
- CHD7 (chromodomain helicase DNA binding protein 7)
- COMMD3 (COMM domain containing 3)
- CTCF (CCCTC-binding factor)
- DHX9 (DExH-box helicase 9)
- DNMT1 (DNA methyltransferase 1)
- E2F4 (E2F transcription factor 4)
- EGR1 (early growth response 1)
- EHMT2 (euchromatic histone lysine methyltransferase 2)
- ERCC1 (ERCC excision repair 1, endonuclease non-catalytic subunit)
- ERCC3 (ERCC excision repair 3, TFIIH core complex helicase subunit)
- ERCC4 (ERCC excision repair 4, endonuclease catalytic subunit)
- FOSL1 (FOS like 1, AP-1 transcription factor subunit)
- FOXC1 (forkhead box C1)
- FOXC2 (forkhead box C2)
- GLI2 (GLI family zinc finger 2)
- GTF2B (general transcription factor IIB)
- HDAC1 (histone deacetylase 1)
- HNF1B (HNF1 homeobox B)
- IKZF3 (IKAROS family zinc finger 3)
- IRF3 (interferon regulatory factor 3)
- ISL1 (ISL LIM homeobox 1)
- KAT8 (lysine acetyltransferase 8)
- KDM1A (lysine demethylase 1A)
- KLF4 (KLF transcription factor 4)
- L3MBTL2 (L3MBTL histone methyl-lysine binding protein 2)
- LHX3 (LIM homeobox 3)
- MACROH2A1 (macroH2A.1 histone)
- MECP2 (methyl-CpG binding protein 2)
- MED1 (mediator complex subunit 1)
- MYOD1 (myogenic differentiation 1)
- NDN (necdin, MAGE family member)
- NFE2L1 (NFE2 like bZIP transcription factor 1)
- NIPBL (NIPBL cohesin loading factor)
- NR3C1 (nuclear receptor subfamily 3 group C member 1)
- NRL (neural retina leucine zipper)
- NUP98 (nucleoporin 98 and 96 precursor)
- POU4F2 (POU class 4 homeobox 2)
- PRDM1 (PR/SET domain 1)
- RBL1 (RB transcriptional corepressor like 1)
- RBL2 (RB transcriptional corepressor like 2)
- SETDB1 (SET domain bifurcated histone lysine methyltransferase 1)
- SIRT1 (sirtuin 1)
- SMAD3 (SMAD family member 3)
- STAT1 (signal transducer and activator of transcription 1)
- STAT5A (signal transducer and activator of transcription 5A)
- SUZ12 (SUZ12 polycomb repressive complex 2 subunit)
- TAF10 (TATA-box binding protein associated factor 10)
- TRIM28 (tripartite motif containing 28)
- ZC3H4 (zinc finger CCCH-type containing 4)
- ZIC3 (Zic family member 3)
- ZNF304 (zinc finger protein 304)
- ZNF609 (zinc finger protein 609)

Genes annotated directly: enables, IBA; IEA (5):
BMI1, HNRNPU, TP63, WDR13, ZNF750

Genes annotated directly: enables, IBA (6):
MORF4L1, MORF4L2, MSL3, PCGF1, PCGF2, TP73
